GO term: mitochondrial proton-transporting ATP synthase complex assembly
Species: Danio rerio
Database: Gene Ontology annotations
Description: The aggregation, arrangement and bonding together of a proton-transporting ATP synthase in the mitochondrial inner membrane.
Identifier: GO:0033615
Parent terms: is a mitochondrial respiratory chain complex assembly; is a proton-transporting ATP synthase complex assembly
Aspect: biological process
Evidence codes: IBA biological aspect of ancestor; ISS sequence or structural similarity

Genes annotated directly (3):
- atp23 (ATP23 metallopeptidase and ATP synthase assembly factor homolog): involved in, IBA
- atpaf1 (ATP synthase mitochondrial F1 complex assembly factor 1): involved in, ISS; IBA
- tmem70 (transmembrane protein 70): involved in, IBA
